# GOBP_ENDOTHELIN_PRODUCTION

Organism: Mus musculus
Source: MSigDB 2026.2.Mm, GO biological process

endothelin production

Members (5):
Ager, App, Ptger2, Ptger4, Sulf2

Exact source: GO:1990775
